PART1 (Homo sapiens): relations recorded in MSigDB transcription factor motif sets

PART1 has its expression controlled by ATP12A; HNF4A; HOXA4; LEF1; LHX3; PITX2; POU2F1; VSX1; ZHX2.